GO term: cellular response to cGMP
Species: Dictyostelium discoideum
Database: Gene Ontology annotations
Description: Any process that results in a change in state or activity of a cell (in terms of movement, secretion, enzyme production, gene expression, etc.) as a result of a cGMP (cyclic GMP, guanosine 3',5'-cyclophosphate) stimulus.
Identifier: GO:0071321
Synonyms: cellular response to 3',5' cGMP; cellular response to 3',5'-cGMP; cellular response to cyclic GMP; cellular response to guanosine 3',5'-cyclophosphate
Parent terms: is a response to cGMP; is a cellular response to nitrogen compound; is a cellular response to oxygen-containing compound
Aspect: biological process
Evidence codes: IGI genetic interaction; IMP mutant phenotype

Genes annotated directly (2):
- rapA (Ras GTPase): acts upstream of or within, IMP (part of hyperosmotic response) PMID:12186953
- rasC (Ras GTPase): acts upstream of or within, IGI with rasG PMID:18180289
